Organism: Homo sapiens
Source: Harmonizome dataset Phosphosite Textmining Biological Term Annotations
Set type: biological term
Association: protein-biological term associations by occurrence of biological term in abstracts of publications describing phosphosite on protein
Measurement: association by text-mining

Genes (46):
AKT1 ATM BAD BAX BCL2 BCL2L1 BCL2L11 BECN1 BIK BMX BNIP3 CAMK2A CAMK2G CDK1 CDK5 CDKN1B CHUK EPOR GATA1 GATA4 GSK3A GSK3B H3C1 IKBKB JAK1
JAK2 JUN KRAS LCK MAP2K1 MAP2K2 MAPK1 MAPK14 MAPK3 MAPK8 NFKBIA NUCLEOLIN RAD9A RELA RPS6KB1 SIVA1 STAT3 STAT5A TP53 TSC2 YWHAZ

Set: bcl-xl
